negative regulation of corticotropin secretion
Sus scrofa, Gene Ontology annotations

Any process that stops, prevents, or reduces the frequency, rate or extent of the regulated release of corticotropic hormone from a cell.

Identifier: GO:0051460
Synonyms: down regulation of adrenocorticotropin secretion; down-regulation of adrenocorticotropin secretion; downregulation of adrenocorticotropin secretion; negative regulation of ACTH secretion; negative regulation of adrenocorticotropic hormone secretion; negative regulation of adrenocorticotropin secretion
Parent terms: is a negative regulation of multicellular organismal process; is a regulation of corticotropin secretion; is a negative regulation of peptide hormone secretion
Regulates: negatively regulates corticotropin secretion
Aspect: biological process
Evidence codes: IBA biological aspect of ancestor; IEA electronic annotation

Genes annotated directly (1):
- CRHBP (corticotropin releasing hormone binding protein): involved in, IBA; IEA
